# regulation of postsynaptic membrane neurotransmitter receptor levels

Organism: Gallus gallus
Source: Gene Ontology annotations
Aspect: biological process
Evidence codes: IBA biological aspect of ancestor; IEA electronic annotation

Any process that regulates the the local concentration of neurotransmitter receptor at the postsynaptic membrane.

Genes annotated directly (1):
- HMP19 (HMP19 protein): involved in, IBA; IEA

Genes annotated directly: involved in, IEA (8):
- ALS2 (alsin Rho guanine nucleotide exchange factor ALS2)
- CACNG2 (calcium voltage-gated channel auxiliary subunit gamma 2)
- CTNND1 (catenin delta 1)
- GRID2 (glutamate ionotropic receptor delta type subunit 2)
- RAP2A (RAP2A, member of RAS oncogene family)
- SLC9A6 (solute carrier family 9 member A6)
- SNX27 (sorting nexin family member 27)
- TFRC (transferrin receptor)

Genes annotated directly: involved in, IBA (6):
DLG1, DLG2, DLG3, FRRS1L, INPP4A, NSG1

Further genes annotated to more specific terms (26):
STX3, VPS35, RAB11A, SCRIB, GRIP1, RAPSN, A0A8V1ABB1, NETO2, LHFPL4, ERBB2, RAB8A, GRIP2, CACNG3, CACNG4, NETO1, LRRC7, AP3M1, C1QL2, C1QL3, EXOC4, AP2B1, AP2M1, VWC2, ERBB4, LGI1,
MYO6

Identifier: GO:0099072
Parent terms: is a regulation of biological quality
Child terms with annotated genes: postsynaptic neurotransmitter receptor internalization (4); exocytic insertion of neurotransmitter receptor to postsynaptic membrane (2); neurotransmitter receptor transport to postsynaptic membrane (11); postsynaptic neurotransmitter receptor diffusion trapping (3); neurotransmitter receptor localization to postsynaptic specialization membrane (14)
